Phenotype: Widely-spaced maxillary central incisors
Species: Homo sapiens
Database: Human Phenotype Ontology gene annotations
Description: Increased distance between the maxillary central permanent incisor tooth.
Identifier: HP:0001566
Synonyms: Diastasis of the central incisors; Gap between upper front teeth; Separated superior central incisors; Wide gap between upper central incisors; Wide upper central incisors; Widely spaced upper incisors
Parent terms: is a Widely-spaced incisors

Genes with this phenotype in their diseases (10):
- ABCC9 (ATP binding cassette subfamily C member 9): intellectual disability and myopathy syndrome (OMIM:619719, 2/6)
- ALX3 (ALX homeobox 3): frontorhiny (OMIM:136760)
- ANKRD11 (ankyrin repeat domain 11): KBG syndrome (OMIM:148050); KBG syndrome (ORPHA:2332, frequent)
- ATRX (ATRX chromatin remodeler): intellectual disability-hypotonic facies syndrome, X-linked, 1 (OMIM:309580); alpha-thalassemia/impaired intellectual development syndrome, X-linked (OMIM:301040)
- CHSY1 (chondroitin sulfate synthase 1): Temtamy preaxial brachydactyly syndrome (ORPHA:363417, frequent)
- DNMT3A (DNA methyltransferase 3 alpha): Tatton-Brown-Rahman syndrome (ORPHA:404443, occasional)
- FREM1 (FRAS1 related extracellular matrix 1): BNAR syndrome (OMIM:608980, 1/2)
- GATAD2B (GATA zinc finger domain containing 2B): Severe intellectual disability-poor language-strabismus-grimacing face-long fingers syndrome (ORPHA:363686, occasional)
- RNF2 (ring finger protein 2): Luo-Schoch-Yamamoto syndrome (OMIM:619460, 1/2)
- STAG1 (STAG1 cohesin complex component): STAG1-related intellectual disability-facial dysmorphism-gastroesophageal reflux syndrome (ORPHA:502434, occasional)
